GO term: ectodermal cell fate commitment
Species: Caenorhabditis elegans
Database: Gene Ontology annotations
Description: The cell differentiation process that results in commitment of a cell to become part of the ectoderm.
Identifier: GO:0001712
Synonyms: ectoderm cell fate commitment
Parent terms: is a cell fate commitment involved in formation of primary germ layer; part of ectoderm formation; part of ectodermal cell differentiation
Child terms with annotated genes: ectodermal cell fate specification (1)
Aspect: biological process
Evidence codes: IMP mutant phenotype

Genes annotated directly (1):
- pal-1 (Homeobox protein pal-1): involved in, IMP PMID:8861906

Further genes annotated to more specific terms (1):
- lin-59 (putative histone-lysine N-methyltransferase lin-59)
